Gene set: negative regulation of epithelial cell migration
Species: Homo sapiens
Database: Harmonizome dataset GO Biological Process Annotations 2023
Description: Any process that stops, prevents, or reduces the frequency, rate or extent of epithelial cell migration. (Gene Ontology, GO_0010633)
Link: http://amigo.geneontology.org/amigo/term/GO_0010633
Set type: biological process
Association: gene-biological process associations from curated gene annotations
Measurement: association by literature curation

Genes (34):
ACVRL1, ADAMTS9, ADGRB1, ADIPOR1, APOE, APOH, BMP10, CORO1C, DAB2IP, DCN, DLL4, DNAJA4, DUSP10, EPPK1, EVL, GDF2, IL4, KRIT1, MARVELD3, MCC, NR2F2, PFN2, PTEN, PTPN23, PTPRG,
PTPRM, PTPRR, SLIT2, SP100, STC1, SVBP, SYNJ2BP, TACSTD2, THBS1
